# CKMT2

Organism: Homo sapiens
Source: miEAA, NPInter mature

microRNAs (29):
- hsa-miR-1286
- hsa-miR-449c-3p
- hsa-miR-548f-3p
- hsa-miR-548e-3p
- hsa-miR-4263
- hsa-miR-618
- hsa-miR-34b-3p
- hsa-miR-3159
- hsa-miR-656-3p
- hsa-miR-508-3p
- hsa-miR-4330
- hsa-miR-199b-3p
- hsa-miR-1323
- hsa-miR-568
- hsa-miR-548a-3p
- hsa-miR-590-3p
- hsa-miR-595
- hsa-miR-1283
- hsa-miR-4306
- hsa-miR-3145-3p
- hsa-miR-548d-3p
- hsa-miR-548o-3p
- hsa-miR-548x-3p
- hsa-miR-515-3p
- hsa-miR-1207-3p
- hsa-miR-3173-3p
- hsa-miR-940
- hsa-miR-654-3p
- hsa-miR-185-3p
